cone dystrophy
Mus musculus, Alliance of Genome Resources disease annotations

A retinal disease that is characterized by the loss of cone cells, the photoreceptors responsible for both central and color vision.

Identifier: DOID:0050795
Synonyms: retinal cone dystrophy
Parent terms: is a retinal disease
Child terms with annotated genes: cone dystrophy with supernormal rod responses (1); retinal cone dystrophy 4 (1); achromatopsia 6 (1)
Evidence codes: TAS traceable author statement

Associated genes (1):
- Yap1 (yes-associated protein 1): implicated, TAS (Yap1<tm1.1Hmc>) PMID:32801350

Further genes annotated to more specific terms (3):
Cacna2d4, Kcnv2, Pde6h
